Set: PPP6C
Species: Homo sapiens
Database: Harmonizome dataset Pathway Commons Protein-Protein Interactions
Description: protein phosphatase 6, catalytic subunit. This gene encodes the catalytic subunit of protein phosphatase, a component of a signaling pathway regulating cell cycle progression. Splice variants encoding different protein isoforms exist. The pseudogene of this gene is located on chromosome X. [provided by RefSeq, Jul 2008] (NCBI Entrez Gene Database, 5537)
Link: http://www.ncbi.nlm.nih.gov/gene/5537
Set type: interacting protein
Association: protein-protein associations from low-throughput or high-throughput protein-protein interaction data
Measurement: association by data aggregation

Genes (770):
SYNJ2BP, RPS4X, AP2A2, PCBP1, RARS1, NIPSNAP1, TNS2, SRP68, RDH11, POLDIP2, FAM193A, LMAN1, SQOR, USP10, RPL12, FDFT1, SKP1, TECR, COPA, YBX1, ELOC, GTF2I, MED16, TOR1AIP1, ERP44,
RPN1, TRIM28, NOMO1, LETM1, PCYOX1, AGK, MED23, PSMC6, PLK1, DNAJB11, ANKRD28, SDF2L1, ANKRD44, UQCRC2, TOP1, C3, SDHA, XRCC6, ATP5F1C, PPP4C, SPTLC2, HSPA4L, CIP2A, IKBKE, TRAFD1,
CLPB, EEF1AKMT3, HNRNPM, CNOT1, TUFM, CCT6A, EIF3E, HLA-C, RPL7, STAT2, CLTA, AUP1, DYNC1LI2, ATAD3A, DNAJB6, TIMM23, NFKBIE, PSMA7, HELLS, RPS14, YME1L1, GATAD2A, TMEM33, MED27, GTF3C3,
EP400, NEK4, CDC42EP1, NOTCH2, ALDH18A1, MED12, GPAT4, ABRAXAS2, MED14, P4HA1, DDX20, ARF4, U2SURP, DIMT1, PFDN2, PPP2R1B, TOP2A, MICOS13, CCDC85C, RANBP2, IPO7, TUBGCP2, AURKA, PGRMC2, MOB1A,
ALDH1B1, RAF1, RPL13, RAB5B, HECTD1, TNPO2, XRN1, DYNC1I2, MTMR3, C1QBP, RASSF2, HNRNPDL, DNAJC11, DNAJB12, XPOT, SLC25A3, VAPA, CCT7, SLC25A12, POLR2A, TUBB2A, EEF1B2, PSMC3, PRKAR2A, AMOT,
RAB14, SCFD1, ATXN2L, MSH3, HEATR1, PPP6R3, DOCK6, ALYREF, ATXN10, YWHAZ, TGFBR1, DDX6, LZTR1, HASPIN, PHB1, MRPS22, WDR77, ERLIN2, DDX1, MED9, MAIP1, ATP5MF, TIMM13, ATP5MG, SYNGR1,
SDF4, SLC7A5, RHBDD2, SRPRB, SSR4, MAGED1, PSMA4, ARHGEF2, MED8, TUBA1C, ATP1B3, RPL23, ANKRD52, CLPX, CACYBP, RUVBL1, IGBP1, MSH6, RPS6, ECPAS, NUCLEOLIN, RPL14, MAPKAP1, TRIM41, MAT2A,
RFC5, ATAD3B, KDELR2, RAB7A, LRPPRC, RNH1, PPP6R2, SNRNP200, ACACB, FBXW8, ESYT2, STAT3, CHP1, EEF1G, CHCHD6, NDUFA8, IGF2BP2, DOCK7, TMPO, HADHB, CFL1, MED17, XPO5, PSMA2, ZNF281,
MED15, ARL1, MLLT11, RASSF5, ACSL3, IDH3G, PPP1R9A, RPS3A, NDUFA5, RAB21, NDUFAF3, CEP192, SLC25A10, LARS1, LRCH2, TMEM161A, MOGS, FAM186B, RAD21, COPG1, DHCR7, RAB5C, DHX15, ELAVL1, VCP,
GOLGA2, RPS7, FAF2, PRPF6, ASPH, RFT1, HSPD1, HSP90AA1, APMAP, SNX18, LMNA, COX17, BAG2, YWHAQ, SEC61B, NDUFAF4, GCN1, UQCRC1, SLC25A19, MBD3, RPL3, TMED2, GID8, VIM, RAB8A,
NUP153, FBXO6, RPLP1, RPL23A, NSDHL, NDUFS1, ANKHD1, IPO13, BCR, HSPH1, MED4, PRKDC, TTI1, RPL21, MLF2, NLRX1, LRCH1, ABHD12, DDX3X, MYO5C, NUP205, HNRNPD, AURKB, TUBG1, HM13,
DYNC1H1, GCDH, HNRNPH1, HADHA, OSGEP, CNOT10, ALDH3A2, MOB1B, CHD4, TTC1, MTDH, MAGED2, MAP3K7, RAB4A, ELOB, MYBBP1A, TBC1D15, ACLY, HSP90AB1, RPN2, YWHAB, HDAC1, ZMPSTE24, ESYT1, PPP6R1,
ENTR1, RNF2, HNF4A, COPG2, NUP133, TUBA1B, SH3GLB2, TM9SF4, EEF2, LRRC59, GTF3C5, NFATC4, RPL18, SMC3, DNAJA1, DDB1, ADRM1, PTPN14, IPO9, RPL22, NEK9, MED26, NONO, ATP5PO, SUCLA2,
VDAC2, COX6C, AP1B1, SCAMP3, PTOV1, MARS1, PSMD3, ABCB7, COPB1, SMARCA5, CPT2, VAT1, RAB2A, RNGTT, PSMD2, CRLF3, SLC25A6, SSR1, S100A11, MTA2, PSMC1, PSMC2, IMMT, PTPN1, SPAG5,
FBXW11, POLR2B, YWHAE, UBC, MMS19, SCCPDH, MYO9A, RAI14, BCAP31, CSTF1, COX5A, DNAJA4, RBBP7, PPP2R5C, IQGAP2, SF3B3, KPNA2, AP2A1, EIF4A1, B3GNT1, WRNIP1, RAB10, MED24, CCT5, CLN6,
SLC2A1, DNAJA2, AASS, IMPDH2, WDR6, PABPC1, RPL29, PSMB1, PSMB4, MAP4K4, ACSL1, STK4, RAB1B, TMED10, CUL1, TUBB6, CCDC124, SLC25A1, LATS1, CHTF18, CSE1L, HAX1, RPLP2, TFRC, LMAN2,
GTF3C2, MON2, SLC16A1, HSPA6, SRP72, PI4KA, PTRH2, COXFA4, TMED9, SRSF2, LONP1, EPS8, DYNC1LI1, NDUFS3, OAT, VDAC1, TP53, DHRS7, HIGD1A, UFL1, TNPO3, NCLN, DNAJB1, SHKBP1, DPCD,
TBCD, MED13, NFKB2, VAC14, PHGDH, MDN1, DOCK8, CYP51A1, PLOD3, HUWE1, TOMM70, TIPRL, PSME4, GNPAT, ACSL4, HACL2, AP1G1, PLEKHG1, PPP2CB, ATP5MK, HDAC2, HSD17B12, NUP210, DST, ATP2A2,
SLC25A5, SLC25A18, TM9SF2, UNC45A, PSMC5, POLD1, EIF3I, EPHX1, SFXN1, KRTCAP2, SMC4, CYB5B, CDK1, COPB2, SEC22B, SUCLG1, PSMC4, SV2A, DDOST, ATR, BZW1, FBXW7, RPL35, CYB5R3, E2F1,
CCNC, RASSF8, MRPS34, SLC25A33, PSMB3, SLC25A4, HACD3, STOML2, MTHFD2, SQSTM1, TOMM22, RANBP1, GANAB, FAM162A, PGAM5, ACOT8, TUBB2B, IARS1, SARS1, SMC1A, MED13L, SNRPF, CHUK, MCM7, DNAAF10,
IGF2BP1, FOXK2, SLC25A22, SMARCC1, C2CD5, SRRT, RPL8, HYOU1, KRI1, RPL31, ERCC3, FAR1, TTC27, STUB1, DDX52, GIGYF1, PPP2R5E, BAX, HSPBP1, MAX, MYC, EMD, ARL8A, TNPO1, TRMT1L,
PPT1, KPNA4, TAB2, SLC25A11, MTX1, TIMM50, HNRNPA0, ATP5F1D, ELP1, DAD1, NOMO3, TUBB, CHCHD3, TUBA1A, SGPL1, FBF1, IRAK1, CCT3, TAF1, CLPTM1, CCDC47, RPSA, MED25, MOB2, CALM1,
DPM1, AIFM1, CCN1, POLE, PELO, STK3, BSG, KLHDC2, UBE2S, UBE3C, RPL19, SEC61A1, PNKD, HSPA1B, LAMP1, SLC25A21, ETFA, GTF3C6, CCT4, PPP1R9B, PSMD6, ACTL6A, SAV1, LRCH3, XRCC5,
RFC2, IQGAP3, STK38L, EIF2S1, USP7, XPO1, TMX1, HSPB1, TBKBP1, PHB2, ARCN1, IDH3B, ATP5PB, PCNA, TUBB4A, RAD23B, LMBR1, M6PR, AGPS, RAB6A, DNAJA3, NDUFS7, MED29, PDCD2, SHOC2,
ATP5F1A, SEC16A, RUVBL2, CCT2, FANCD2, ATP5F1B, TIMMDC1, PPP2CA, TMEM205, SPTLC1, PCBP2, YWHAG, HSPA4, PGRMC1, GDPD1, LYPLAL1, GNB3, ARL8B, NOP56, HSPA8, UBR5, DHRS7B, ARFGEF2, RAD23A, RELA,
POLR2H, VAMP3, MAD2L1, RPL24, TUBA4A, COMT, ATP1A1, IFIH1, SERBP1, PPP1CA, RTN4, RPL27, IPO8, ST13, TUBB3, PSMD4, MSH2, TIMM10, GLUD1, CAPRIN1, SLC25A13, EGFR, GTF3C1, RPS28, RFC3,
STAT1, RPL26, RCN2, SLC1A5, PIKFYVE, CERS1, SCO2, NUP93, LAGE3, AKAP8L, ASS1, RPL36, PSMA3, RDH13, RPL6, PYCR2, FKBP8, ACAD11, STT3A, ARFGEF1, HNRNPF, EIF4ENIF1, EPRS1, EFTUD2, PARP1,
NUDC, PSMA1, SMC2, ATP2B4, RPL4, NDUFS2, PRPF8, TRAP1, MED20, NAP1L1, TTF2, DNAJC7, SRPRA, FBL, ACTB, TCP1, PSMA5, TARS2, GTF3C4, CCT8, RANBP9, MGME1, ZNF121, TXN, RPS27,
ALG1, IPO4, FANCI, PSMB5, ATP5PF, LATS2, RAB11A, HNRNPK, PPP2R1A, TRRAP, MYO9B, CAD, RBBP4, LPCAT1, TBK1, IPO11, IDH3A, RPP30, SLIT2, AIP, BRCA1, CLCC1, RPLP0, APC, CLPP,
RPL15, STT3B, REL, RPL5, NOS2, SLC3A2, ECH1, TRIP13, ZNG1F, IRS4, EIF3B, NOP58, PFDN5, RPL17, COX4I1, SSR3, CDIPT, TAGLN2, OSBPL8, CANX, KNTC1, PTGES2, THOC2, AKAP8, ATP5PD,
PFDN6, NDUFA13, SLC37A4, AFG3L2, NRF1, DARS1, CEPT1, CDK19, H2BC13, FOXK1, UBR2, MTA1, STIP1, UBE2C, TUBB4B, TMEM109, SACM1L, SLC39A7, KPNB1, EIF3H
